Gene set: RABEP2
Species: Homo sapiens
Database: Harmonizome dataset Pathway Commons Protein-Protein Interactions
Description: rabaptin, RAB GTPase binding effector protein 2.  (NCBI Entrez Gene Database, 79874)
Link: http://www.ncbi.nlm.nih.gov/gene/79874
Set type: interacting protein
Association: protein-protein associations from low-throughput or high-throughput protein-protein interaction data
Measurement: association by data aggregation

Genes (20):
BRCC3 CD2AP FBXO25 FRAT1 GET4 HDAC1 HNRNPR HUWE1 LARP7 MTA2 NOLC1 NR3C1 POLR2B POLR2E RAB4A RAB5A RABEP1 SPAG9 UBC WDHD1
